Organism: Homo sapiens
Source: Harmonizome dataset HMDB Metabolites of Enzymes
Set type: metabolite
Association: protein-metabolite associations by manual literature curation
Measurement: association by literature curation

Genes (34):
- APOA1 (apolipoprotein A1)
- APOA4 (apolipoprotein A4)
- APOA5 (apolipoprotein A5)
- APOB (apolipoprotein B)
- APOC3 (apolipoprotein C3)
- APOE (apolipoprotein E)
- CD36 (CD36 molecule (CD36 blood group))
- CEL (carboxyl ester lipase)
- CES1 (carboxylesterase 1)
- CETP (cholesteryl ester transfer protein)
- CPT1A (carnitine palmitoyltransferase 1A)
- CPT1B (carnitine palmitoyltransferase 1B)
- CPT2 (carnitine palmitoyltransferase 2)
- DGAT1 (diacylglycerol O-acyltransferase 1)
- DGAT2 (diacylglycerol O-acyltransferase 2)
- LIPA (lipase A, lysosomal acid type)
- LIPC (lipase C, hepatic type)
- LIPE (lipase E, hormone sensitive type)
- LIPF (lipase F, gastric type)
- LIPG (lipase G, endothelial type)
- LPL (lipoprotein lipase)
- MGLL (monoglyceride lipase)
- MOGAT1 (monoacylglycerol O-acyltransferase 1)
- MOGAT2 (monoacylglycerol O-acyltransferase 2)
- MOGAT3 (monoacylglycerol O-acyltransferase 3)
- MTTP (microsomal triglyceride transfer protein)
- P4HB (prolyl 4-hydroxylase subunit beta)
- PLB1 (phospholipase B1)
- PNLIP (pancreatic lipase)
- PNLIPRP1 (pancreatic lipase related protein 1)
- PNLIPRP2 (pancreatic lipase related protein 2 (gene/pseudogene))
- PNPLA3 (patatin like domain 3, 1-acylglycerol-3-phosphate O-acyltransferase)
- PNPLA4 (patatin like domain 4, phospholipase and triacylglycerol lipase)
- SLC27A1 (solute carrier family 27 member 1)

Set: TG(20:2n6/o-18:0/20:3n6)
Link: http://www.hmdb.ca/metabolites/HMDB53642
